PMC3042730__F2
Homo sapiens, Harmonizome dataset PFOCR Pathway Figure Associations 2024

Inflammatory signals regulate hematopoietic stem cells (Pathway Figure Optical Character Recognition, )

Study: PMC3042730
Link: https://pfocr.wikipathways.org/figures/PMC3042730__F2.html
Set type: pathway
Association: protein-pathway associations extracted from figures in published literature
Measurement: association by literature curation

Genes (17):
- STAT1 (signal transducer and activator of transcription 1)
- JAK2 (Janus kinase 2)
- IK (IK cytokine)
- STAT2 (signal transducer and activator of transcription 2)
- IFNGR1 (interferon gamma receptor 1)
- IFNG (interferon gamma)
- TRAF2 (TNF receptor associated factor 2)
- IFNAR1 (interferon alpha and beta receptor subunit 1)
- TRADD (TNFRSF1A associated via death domain)
- TYK2 (tyrosine kinase 2)
- IFNAR2 (interferon alpha and beta receptor subunit 2)
- JAK1 (Janus kinase 1)
- TRAF6 (TNF receptor associated factor 6)
- IFNGR2 (interferon gamma receptor 2)
- MYD88 (MYD88 innate immune signal transduction adaptor)
- ATF2 (activating transcription factor 2)
- IRF9 (interferon regulatory factor 9)
